Organism: Mus musculus
Source: Rat Genome Database disease ontology annotations
Evidence codes: IMP mutant phenotype; ISO sequence orthology

Genes annotated directly (2):
- Bfsp1 (beaded filament structural protein 1, in lens-CP94): ISO from CTD; ISO from OMIM; ISO from ClinVar PMID:12454043
- Esr1 (estrogen receptor 1 (alpha)): IMP PMID:12082175

Disease: cataract 33
A cataract that has material basis in homozygous mutation in the beaded filament structural protein-1 gene (BFSP1) on chromosome 20p12.
Identifier: DOID:0110264
Synonyms: BFSP1-RELATED CONDITION; CATARACT 33, MULTIPLE TYPES; cortical cataract 33; CTRCT33
Parent terms: is a autosomal dominant disease; is a autosomal recessive disease; is a cataract
